Relations of Homo sapiens CASP3 in curated interaction databases, through Pathway Commons

CASP3 interacts with ACIN1 (BIND/HPRD) [PMID 10490026, 16179924]; ADD1 (HPRD) [PMID 10823823]; AFP (BioGRID) [PMID 31811908]; AIFM1 (HPRD) [PMID 9206994]; AKAP8 (IntAct/HPRD) [PMID 16227597]; AKT1 (IntAct/HPRD) [PMID 12124386, 17544405]; AKT2 (IntAct) [PMID 17544405]; AKT3 (IntAct/BioGRID) [PMID 17544405, 25241761]; APAF1 (IntAct/HPRD) [PMID 11230124, 11550094, 21827945]; APP (IntAct/BioGRID/HPRD) [PMID 8943232, 25241761, 32814053]; AR (BIND/HPRD) [PMID 9535906]; ARHGDIA (BioGRID) [PMID 18723680]; ARHGDIB (IntAct/DIP/HPRD) [PMID 8626669, 18723680]; ARMT1 (BioGRID) [PMID 26344197]; ARNT (BioGRID) [PMID 11593383]; ATG16L1 (IntAct) [PMID 24553140]; ATG4D (BioGRID) [PMID 19549685]; ATN1 (BIND/HPRD) [PMID 9361003, 9535906]; ATXN3 (BIND/IntAct) [PMID 9535906, 32814053]; BAG3 (BioGRID) [PMID 26344197]; BAX (BioGRID) [PMID 15254227]; BCAP31 (BIND/HPRD) [PMID 9334338, 16179924]; BCAR1 (HPRD) [PMID 10712510]; BCL2 (BioGRID/HPRD) [PMID 11752215, 11948397]; BECN1 (BioGRID) [PMID 19713971].
CASP3 interacts with BID (IntAct/DIP/BioGRID/HPRD) [PMID 10364179, 11399776, 18723680]; BIRC2 (IntAct/BioGRID/HPRD) [PMID 9384571, 11084335, 11106668, 17069460, 19258326]; BIRC3 (BIND/BioGRID/HPRD) [PMID 9384571, 10862606, 17069460]; BIRC5 (BioGRID/HPRD) [PMID 9850056, 11170436]; BIRC6 (BIND/BioGRID/HPRD) [PMID 15200957, 15507451]; BIRC7 (IntAct/BioGRID/HPRD) [PMID 11024045, 11084335, 23563149]; BLM (BioGRID/HPRD) [PMID 11470874]; BMX (BioGRID/HPRD) [PMID 11278797]; BRCA1 (HPRD) [PMID 12149654]; BTN2A2 (HPRD) [PMID 12107159]; BTRC (BioGRID) [PMID 17217622]; CAD (HPRD) [PMID 11854437]; CALB1 (IntAct) [PMID 22982862]; CASP1 (HPRD) [PMID 8044845]; CASP10 (BioGRID/HPRD) [PMID 8755496, 8962078]; CASP2 (BioGRID/HPRD) [PMID 8044845, 11399776, 18723680]; CASP4 (HPRD) [PMID 9233763]; CASP6 (IntAct/DIP/BioGRID/HPRD) [PMID 8900201, 10205159, 18723680, 25241761]; CASP7 (BioGRID) [PMID 18723680]; CASP8 (IntAct/DIP/BioGRID/HPRD) [PMID 8962078, 11437602, 11832478, 15254227, 18669646]; CASP9 (IntAct/DIP/BioGRID/HPRD) [PMID 1067155, 11230124, 11242052, 15507451, 15941357, 17437405 and 3 more]; CAST (HPRD) [PMID 9705209]; CCNF (BioGRID) [PMID 36114006]; CDC27 (HPRD) [PMID 9618490]; CDC42 (IntAct/BioGRID/HPRD) [PMID 11278572, 25241761].
CASP3 interacts with CDH1 (IntAct/BioGRID/HPRD) [PMID 11076937, 25241761]; CDK11A (HPRD) [PMID 9632733]; CDK11B (HPRD) [PMID 9632733]; CDK2 (BioGRID) [PMID 21319273]; CDKN1A (IntAct/BioGRID/HPRD) [PMID 9660939, 9799125, 10022118, 25241761, 30320919]; CFLAR (BIND/BioGRID/HPRD) [PMID 9208847, 9326610]; CFTR (IntAct) [PMID 29924966]; COPS6 (BioGRID) [PMID 17337451]; CRYAB (IntAct/DIP/BioGRID) [PMID 18669646, 23049853, 23074197]; CTNNB1 (IntAct/BioGRID/HPRD) [PMID 9348292, 25241761]; CTTN (IntAct/BioGRID) [PMID 11689006, 25241761]; DBNL (BioGRID) [PMID 11689006]; DCC (BioGRID/HPRD) [PMID 11248093]; DCTN1 (IntAct/HPRD) [PMID 11425872, 32814053]; DEDD (HPRD) [PMID 12235123]; DFFA (IntAct/BioGRID/HPRD) [PMID 11752060, 18723680, 25241761]; DSG3 (HPRD) [PMID 11500511]; EEF2 (BioGRID) [PMID 26344197]; EIF2AK2 (HPRD) [PMID 11555640]; EIF2S1 (HPRD) [PMID 10734073]; EIF3J (HPRD) [PMID 10672017]; EIF4B (HPRD) [PMID 11274152]; EIF4E (BioGRID) [PMID 35271311]; EIF4G2 (HPRD) [PMID 11175261]; ELAVL1 (BioGRID) [PMID 19322201].
CASP3 interacts with ERP44 (IntAct/BioGRID) [PMID 28514442]; FBXW11 (BioGRID) [PMID 17217622]; FUS (BIND) [PMID 16179924]; FYN (HPRD) [PMID 10435619]; GATA1 (IntAct/BioGRID/HPRD) [PMID 17167422]; GLRX (IntAct/BioGRID) [PMID 21988832]; GMDS (BioGRID) [PMID 35831314]; GMNN (BioGRID) [PMID 17261582]; GOLGA3 (HPRD) [PMID 10791974]; GORASP1 (BioGRID/HPRD) [PMID 11815631]; GRIPAP1 (BioGRID/HPRD) [PMID 10896157, 12207967]; GSN (BioGRID/HPRD) [PMID 9323209, 18723680]; GZMB (BioGRID/HPRD) [PMID 9233763, 17008916, 17283187]; HCLS1 (IntAct/BioGRID/HPRD) [PMID 11689006, 11988074, 25241761]; HEY2 (BioGRID) [PMID 17217622]; HIP1 (HPRD) [PMID 16979168]; HMGB1 (HPRD) [PMID 11748221]; HNRNPA0 (BIND) [PMID 16179924]; HNRNPU (HPRD) [PMID 10671544]; HOXB4 (IntAct) [PMID 17686986]; HSPB1 (BioGRID) [PMID 22238643]; HSPD1 (BioGRID/HPRD) [PMID 10205158, 10205159]; HSPE1 (BioGRID/HPRD) [PMID 10205158]; HTT (BIND/IntAct/HPRD) [PMID 9535906, 10770929, 32814053]; IDH3B (BioGRID) [PMID 26344197].
CASP3 interacts with IL16 (HPRD) [PMID 10479680]; IL18 (HPRD) [PMID 9334240]; IQGAP1 (BIND) [PMID 16179924]; KARS1 (BIND) [PMID 16179924]; KCNA10 (IntAct/BioGRID) [PMID 28514442]; KCNIP3 (HPRD) [PMID 11278424]; KRT18 (HPRD) [PMID 11356849]; LCMT1 (BioGRID) [PMID 26344197]; LMNB1 (HPRD) [PMID 11901153]; LRRK2 (IntAct) [PMID 31046837]; LSM14B (IntAct/BioGRID) [PMID 28514442, 33961781]; LYN (HPRD) [PMID 11526478]; MAP3K14 (IntAct/BioGRID) [PMID 25241761]; MAP4K1 (HPRD) [PMID 10602493]; MAPK14 (BioGRID) [PMID 14970175]; MAPK8 (BioGRID) [PMID 12821118]; MAPK8IP3 (HPRD) [PMID 10629060]; MAPK9 (BioGRID) [PMID 12821118]; MAPT (BioGRID/HPRD) [PMID 12888622, 16606369, 22535953]; MCL1 (BioGRID/HPRD) [PMID 15637055]; MDC1 (BioGRID) [PMID 21148072]; MDM2 (IntAct/BioGRID/HPRD) [PMID 9278461, 9840926, 21726810, 24842904, 25241761]; MDM4 (HPRD) [PMID 11840332]; MED20 (BioGRID) [PMID 33961781]; MEF2A (HPRD) [PMID 11904443].
CASP3 interacts with MET (IntAct/BioGRID/HPRD) [PMID 15542841, 25241761]; MKRN2 (BioGRID) [PMID 32460013]; MLH1 (IntAct/BioGRID/HPRD) [PMID 15087450, 25241761]; MST1R (IntAct/BioGRID) [PMID 35384245]; MYL3 (HPRD) [PMID 12186978]; NAA40 (BioGRID) [PMID 33916271]; NDUFS1 (BIND/BioGRID) [PMID 15186778]; NEDD4 (HPRD) [PMID 9593687]; NEO1 (BIND) [PMID 15258591]; NFE2L2 (HPRD) [PMID 10510468]; NMT1 (IntAct) [PMID 23150525]; NMT2 (IntAct/HPRD) [PMID 16530191, 23150525]; NUCB2 (IntAct) [PMID 18154733]; OTULIN (BioGRID) [PMID 34545182]; PAK2 (IntAct/BioGRID/HPRD) [PMID 9786869, 25241761]; PANX1 (IntAct/DIP) [PMID 20944749, 32494015]; PARG (BioGRID/HPRD) [PMID 11053413]; PARP1 (BIND/IntAct/DIP/BioGRID) [PMID 7596430, 8642305, 9875225, 15186778, 17167422, 18723680 and 4 more]; PDE10A (HPRD) [PMID 11602184]; PDE5A (HPRD) [PMID 11602184]; PDPK1 (BioGRID) [PMID 35271311]; PICALM (HPRD) [PMID 10926122]; PIP5K1A (HPRD) [PMID 11042212]; PKN1 (BioGRID/HPRD) [PMID 9751706]; PKN2 (HPRD) [PMID 9368003].
CASP3 interacts with PLA2G4A (HPRD) [PMID 9875225]; PLA2G4B (BioGRID) [PMID 9875225]; PLEKHO1 (BIND) [PMID 15706351]; PPP3CA (HPRD) [PMID 11478781]; PRKCQ (HPRD) [PMID 9252332]; PRKCZ (HPRD) [PMID 11016947]; PRKDC (BioGRID/HPRD) [PMID 8642305, 8804412]; PRKN (BioGRID) [PMID 35256949]; PSEN1 (BIND/HPRD) [PMID 10069390]; PSEN2 (HPRD) [PMID 9990034]; PSIP1 (HPRD) [PMID 12181742]; PSME3 (BIND/HPRD) [PMID 11859414, 16179924]; PTBP1 (HPRD) [PMID 12004072]; PTGES3 (IntAct/DIP/BioGRID) [PMID 18723680, 22451931]; PTMA (HPRD) [PMID 10675528]; PXN (HPRD) [PMID 11825902]; PYGL (BioGRID) [PMID 35831314]; RAB12 (BioGRID) [PMID 35831314]; RABEP1 (HPRD) [PMID 10608812]; RAC1 (HPRD) [PMID 11278572]; RAD51 (IntAct/BioGRID/HPRD) [PMID 10082566, 25241761]; RASA1 (HPRD) [PMID 10200531]; RB1 (BIND/BioGRID/HPRD) [PMID 11420704, 15735701]; RBX1 (BioGRID) [PMID 17217622]; RET (IntAct) [PMID 10921886].
CASP3 interacts with RFC1 (HPRD) [PMID 9235961]; RNF2 (BioGRID) [PMID 17379327]; ROCK1 (BioGRID/HPRD) [PMID 11283607, 18723680]; RRP1B (IntAct) [PMID 20040599]; SAMHD1 (BioGRID) [PMID 35831314]; SARS2 (HPRD) [PMID 11331419]; SERPINB8 (BioGRID) [PMID 26344197]; SKP2 (BioGRID) [PMID 31181401]; SLC35A1 (IntAct/BioGRID) [PMID 28514442]; SLK (HPRD) [PMID 10611247]; SNRNP70 (BioGRID) [PMID 8642305]; SOCS5 (IntAct/BioGRID) [PMID 21988832]; SOHLH1 (IntAct/BioGRID) [PMID 32296183]; SP1 (BioGRID/HPRD) [PMID 10103059]; SPP1 (IntAct/DIP) [PMID 19706414]; SPTAN1 (BioGRID/HPRD) [PMID 9811849, 18723680]; SREBF2 (BioGRID/HPRD) [PMID 8605870]; SRF (HPRD) [PMID 11387340]; SRP72 (HPRD) [PMID 9857079]; STAT1 (BioGRID) [PMID 18723680]; STK3 (IntAct/BioGRID/HPRD) [PMID 11278283, 25241761]; STK4 (IntAct/BioGRID/HPRD) [PMID 11278283, 25241761]; SYF2 (BIND) [PMID 16179924]; TARDBP (BIND) [PMID 16179924]; TFAP2A (HPRD) [PMID 11438643].
CASP3 interacts with TGM2 (HPRD) [PMID 10556977]; THAP11 (BioGRID/HPRD) [PMID 18585351]; TNFSF10 (BioGRID) [PMID 23703388]; TNS4 (BIND) [PMID 15806167]; TOP1 (HPRD) [PMID 9933635]; TP53 (BioGRID) [PMID 21307660]; TRAF1 (IntAct/BioGRID/HPRD) [PMID 11098060, 25241761]; TRAF2 (BioGRID) [PMID 30054040]; TRAF3 (BioGRID/HPRD) [PMID 11098060, 11261798]; TRIM28 (BIND/BioGRID) [PMID 16179924, 29955894]; TRIM67 (BioGRID) [PMID 36215168]; TRUB1 (BioGRID) [PMID 35831314]; TXN (BIND/IntAct/DIP) [PMID 16408020, 17606900]; U2AF2 (BIND) [PMID 16179924]; UBE4B (HPRD) [PMID 11802788]; USO1 (BioGRID/HPRD) [PMID 12438416]; VAV1 (HPRD) [PMID 10713703]; VIM (BioGRID/HPRD) [PMID 10469173, 18723680]; WEE1 (HPRD) [PMID 9618490]; WNK3 (IntAct) [PMID 16501604]; XIAP (BIND/IntAct/DIP/BioGRID/HPRD) [PMID 9230442, 9384571, 9525868, 11230124, 11257230, 11257232 and 25 more]; YWHAE (IntAct/HPRD) [PMID 12657644]; YWHAG (IntAct/BioGRID) [PMID 21988832]; ZBTB16 (BioGRID) [PMID 17340613]; ZRANB1 (BioGRID) [PMID 35944360].